# negative regulation of protein neddylation

Organism: Drosophila melanogaster
Source: Gene Ontology annotations
Aspect: biological process
Evidence codes: IMP mutant phenotype

Any process that stops, prevents or reduces the frequency, rate or extent of protein neddylation.

Genes annotated directly (2):
- Cand1 (Cullin-associated and neddylation-dissociated 1): involved in, IMP PMID:20691177
- SCCRO4 (Squamous cell carcinoma-related oncogene 4): involved in, IMP PMID:26792857

Identifier: GO:2000435
Synonyms: negative regulation of RUB1-protein conjugation
Parent terms: is a negative regulation of protein modification by small protein conjugation or removal; is a regulation of protein neddylation
Regulates: negatively regulates protein neddylation
